Rela (Rela proto-oncogene, NFKB subunit) (part 1 of 7)
Mus musculus, UniBind robust binding sites

Method: ChIP-seq peaks with a well-placed motif match, within 1000 bases of a transcription start site; from most of the collection's experiments

Genes with a site, most supported first (18556):
Birc3, Nfkbiz, Mtmr14, Hpn, Zfp456, Gm28041, Fhit, 9130401M01Rik, Map3k8, 4833419F23Rik, Gm50096, Il1rn, Nadk, Tnfaip2, Tank, Gbp2, Tnip3, Gm28720, Gm43936, Casp4, Nlrp3, Nfkbia, Nfkb1, Abca1, Cxcl10,
Fbrs, Stx11, Gstt2, ENSMUSG00000112402, Gm5475, Gpr84, Ccnl1, Gm37305, Cxcl2, Tufm, Icam1, Tnfaip3, Gm12148, Ebi3, Manbal, Tgm2, Ctsz, Gbp5, Clec4e, Znrf1, Atr, 1700065D16Rik, 1700066B17Rik, Mir7671, Acod1,
Nfkb2, 4833438C02Rik, Adamts13, Zbtb6, Rabgap1, Zbtb26, Gm44686, Acaa1a, ENSMUSG00000112082, Gm34983, Hivep1, Zfp429, Erbin, Oxsm, Gm47794, Slc39a4, Ifnar1, Synpo, Arl5b, Nsun6, Ralgds, Fam110a, Ca13, Ccdc107, Rmrp,
Gramd1a, Gm44851, ENSMUSG00000085080, Fchsd2, Gm45546, Cyba, Tfe3, Gadd45b, Tbk1, Thg1l, Maff, Gm11146, Prex1, 4930539J05Rik, Gbp3, Zfp719, Arpin, Shisa5, Gm28095, Gm31812, Lrp11, Rsl1, Rab12, Ehd1, Gm14963,
Lpxn, Slc39a1, Ube2d3, Gm9924, Maz, Irf2, Il15, Gm45640, S1pr2, Psmd10, Pea15a, Slamf8, Irak3, Tnip1, ENSMUSG00000113776, Lrmda, Dleu2, Gm20957, Chrac1, Sun2, Gm16576, Jak2, Fas, Atrnl1, Slc39a13,
Txnip, Map3k7, Tet3, Relb, Mvp, Zfp317, Phldb1, Ccrl2, Ikbke, Stx6, Tor3a, Epb41l2, Gas7, Atxn7l1, Dglucy, Serpina3f, Parp8, ENSMUSG00000114446, 1600002D24Rik, Tcf4, Gm50345, Gm43761, Itga4, Cd40, C1qa,
Gm43302, Gbp6, Camkk2, Gm43684, Itpkc, Zfp84, Gm16675, Zswim4, Ly96, Neurl3, Creb1, Irf1, Rffl, Pcnx1, Il10rb, Slc30a6, ENSMUSG00000114443, Csf1, Srd5a3, Lair1, 1700028J19Rik, 2410002F23Rik, Gm28496, Tmem192, Gm45242,
Mapk6, 4933433G15Rik, Gm17944, ENSMUSG00000099959, Tagln2, ENSMUSG00000097742, Mknk2, Rel, Zfp62, Trp53, Spag9, Kansl1, Limd2, ENSMUSG00000075480, Cd83, Ncf4, Usp16, ENSMUSG00000118107, Zfand3, Tnfaip8, Tjp2, Tor4a, Dusp2, Tlr2, Bcl10,
Nbn, Tnfsf15, Acot7, Sh3tc1, Denr, ENSMUSG00000074141, ENSMUSG00000109341, Ptpre, Gm7461, Gm6410, ENSMUSG00000118643, Kif23, Parp3, Diaph2, Katna1, Polm, ENSMUSG00000114352, Gch1, ENSMUSG00000102112, Klf10, Azin1, Gm49077, Hapstr1, Litaf, Gm49226,
Gm17133, Dusp5, Gm50394, Pex2, Csde1, Lin54, Grk3, ENSMUSG00000085713, Rbm19, Irf5, Nfkbid, Sbf2, Gm45479, Ubp1, Dock10, Txnrd1, Pan2, Alkbh5, Acyp1, Gpatch2l, Atg10, Gpbp1, Prkcd, Psme2, Ier3,
Uhrf1, Tnfsf9, Gm11110, Ino80c, Srfbp1, Rela, Cd302, Sys1, Arhgef2, Fam219a, Wrap73, Sh3bp2, Zyx, Anxa4, Clec4a1, Aebp2, Rhog, Mrpl17, Elmod2, Cish, Ptp4a1, Mir6904, Man1a, Gm16998, Sbno2,
Dusp6, Ppm1h, Stk10, Atp5mc2, Mir688, Gspt1, Mir1945, Tagap, Cd74, Ccdc88b, Zfp91, Gm44505, ENSMUSG00000117964, Mindy3, Phf21a, Cnbd2, Scand1, Sdc4, Sema4a, Col15a1, St3gal3, Gm12862, Fgr, Pigv, Abcb1b,
Gm5106, Pheta1, ENSMUSG00000104719, Rabgef1, Pot1a, Il4ra, Eif3c, Mki67, Rbpms, Cep162, Rrp9, Trex1, Btg2, Rapgef6, Amz2, Arsg, Rin3, Traf3, Nudt13, Gpr18, Eny2, Nudcd1, Scrib, Ddx23, 4930578M01Rik,
Slc35b2, Nfya, Oard1, Mocs1, Gm20540, Rnf14, Gm23205, Il7, ENSMUSG00000104161, Scamp3, Rfx5, Mrps21, C920021L13Rik, C1qb, Zfp984, Gm20707, Tbc1d1, Rbm47, Pus1, Smim30, 1110019D14Rik, Zfp800, Grcc10, Rnu7, Ptgir,
Zfp111, Plekha4, Tsku, Fam53b, Fadd, Endod1, Nbeal2, Rap2c, Atp11c, Ino80d, Ino80dos, Gm29358, Ltv1, Rhobtb1, Mfsd12, Per1, Nr1d1, Slc16a6, Cd300ld3, H3f3b, Cks2, Gm7565, Lcp1, Hspa13, Nfkbie,
C3, Ube2d2a, ENSMUSG00000086600, Peli3, Map4k2, A430093F15Rik, Stn1, B2m, Gm14221, ENSMUSG00000087610, Gm42994, Acer2, Gm26725, Zfp865, Zfp607b, Ppp1r15a, Gm44995, Ampd3, Pgghg, 2500002B13Rik, Raph1, Tpr, Odr4, Gm12195, G3bp1,
Snord49b, Snord49a, 2410006H16Rik, Borcs6, Ccl12, Tmem229b, Zfp729b, Ccnh, Lrrc63, Zfp622, Tmbim6, Fignl2, ENSMUSG00000085705, Tapbp, Gm19412, Tcof1, Sestd1, Gm13686, Morrbid, Gm14120, Cst7, ENSMUSG00000093390, Tpm3, Notch2, Aimp1,
Tbck, Rigi, Ifnb1, Scp2, Gm43660, ENSMUSG00000088742, Rps15a-ps5, C1galt1, Gpr85, Gm26628, Plaur, Gm15545, Rras, Isg20, Ifitm2, Gm45717, Zfp617, Ptpn23, Tram2, Sema4c, Nrp2, Gm28199, Pam, Cep350, ENSMUSG00000102833,
Uap1, Gm37748, Pacc1, Gm32250, Ube2n, Efcab9, Unc119, 1700011B04Rik, Ninj1, Smad5, ENSMUSG00000098614, ENSMUSG00000098732, Gm23502, Arf4, ENSMUSG00000090861, Appl1, Zhx2, Asap1, Gsdmd, I730030J21Rik, Abcc1, Top3b, H2-Q4, ENSMUSG00000079505, Oacyl,
Ntng2, Gm13556, Gm25199, ENSMUSG00000078604, Strip1, Melk, Zbtb17, Zfp933, Clock, Fbrsl1, Hcar2, Rhbdd2, Arpc4, Hnrnpf, Chd4, Mir7045, Cd69, Six5, Prmt1, Cyfip1, Itgal, Ctf1, Chst15, Ifitm3, Dennd4a,
Lrrfip2, Gm28100, Ivns1abp, ENSMUSG00000100954, 2810442N19Rik, Or10aa1, Cnih4, Scml4, Chst3, Nfic, Gna15, Phlda1, Ppp4r3b, Crk, Ccl2, Endov, A930037H05Rik, Wrnip1, Rnf44, ENSMUSG00000114553, Rcbtb2, Plec, Serhl, Zc3h7a, Lrch3,
Pla1a, Mir155hg, Tfb1m, 1700102H20Rik, Mrpl18, Tcp1, Tfeb, Galm, Ticam2, Slc29a2, Optn, Gbgt1, Ptpa, Hipk3, Eif6, Gm16098, Gm16685, Anxa5, 1810062G17Rik, Mir7009, ENSMUSG00000104835, Gem, Lyrm2, Mob3c, Necap2,
Gm7467, Thap6, Pxn, St7, Itpr1, Hrh1, Pira12, Irgq, Rrp8, Ilk, Abraxas2, F10, Sin3a, Dcaf1, Ndufaf3, ENSMUSG00000103103, Mir191, Csrnp1, Gm1720, Sumo1, Ankzf1, Atg9a, Actr3, ENSMUSG00000077516, Fcgr3,
Degs1, ENSMUSG00000086725, ENSMUSG00000082750, Ifi47, Kat7, Gm11520, Birc5, Cyth1, Mir1932, Riox1, Gm26571, Gpr132, 4833439L19Rik, Fyb1, Eif4g1, Slc49a4, Urb1, ENSMUSG00000116927, Rps2, Snora64, Snora78, ENSMUSG00000090101, Foxp4, Gm22542, Taf4b,
Ankhd1, Ms4a7, ENSMUSG00000100529, Abl1, St6galnac6, Ube2e3, Spata5l1, Dtwd1, Fam227b, Dlgap4, 4930405A21Rik, Nhlrc3, Iqgap3, Mcl1, Dph5, A930005H10Rik, Extl2, Slc30a7, Dnaja1, Mir207, Slc31a2, Csf3r, ENSMUSG00000084807, Gm42852, Ubn2,
Gm44172, Gm45217, Sdhaf1, Tial1, Gm10584, Gm30329, Mir27a, Mir24-2, Mir23a, Gm26532, Mir3074-2, Psmb10, Dmxl2, U2surp, Cdv3, Camp, Il18rap, Myo1b, Cul3, Cops7b, Fcrlb, Ulbp1, Sros1, Myl6b, Arf2,
ENSMUSG00000113745, ENSMUSG00000112865, Aoah, ENSMUSG00000098328, Lpcat1, Smim15, Ero1a, ENSMUSG00000098365, Sugt1, Gm49300, Csf2rb, Smdt1, Aaas, Gm36246, Gm10791, Fam98a, Rbbp8, Gm50069, F830208F22Rik, ENSMUSG00000024869, Nudt8, 4833408A19Rik, Acbd5, Slc25a25, ENSMUSG00000108210,
Qtman, Rbms1, 2810002D19Rik, Ttc17, Cd44, Stx16, Mir3092, Macf1, Pisd, Pcdh7, 4932441J04Rik, Septin11, Gm43173, Gbp9, Tes, Il12rb2, C1s1, Sirt2, Nfkbib, Saa3, Gm32031, Spty2d1, Atxn2l, Gm32816, ENSMUSG00000110148,
Plekha2, Eif4ebp1, Gm32568, 1700051O22Rik, Raver1, ENSMUSG00000086016, ENSMUSG00000111497, Kri1, Acp5, Eef1a1, Arih2, Slc26a6, Vps4b, Tada1, ENSMUSG00000104351, Cr1l, Ahi1, Cep83, Cep83os, ENSMUSG00000112711, R3hdm2, Ascc2, Pank3, Sec24a, Akap10,
Gm11707, Cdc42ep4, Cd300e, Cd300lf, Etv1, Inf2, Hexb, Il3ra, Slc7a7, Wdfy2, Mir8098, Hmbox1, Ints9, Rangap1, Rnd1, Lpp, Runx1, Tjap1, Mapre2, Apc, Arap3, Tcirg1, ENSMUSG00000118330, Ms4a4c, Apbb1ip,
Setx, Scrn3, Cirsr, Ino80, Gabpb1, ENSMUSG00000103532, Zmynd8, Alpk1, Lamtor3, Gm43689, Atosb, Stil, Paqr7, Cdc42, Tmem129, Tacc3, Gm40304, Gltp, Trim56, Rpia, Krcc1, Mir8112, Mogs, H1f10, Gm5577,
ENSMUSG00000106591, C3ar1, Parp11, Klra2, Gm44182, C5ar2, Rps19, Rasgrp4, Tmem147, Tmem147os, Lsr, Vrk3, Zfp473, Ino80e, Hirip3, Snapc2, Clcn3, 4921524J17Rik, Rrad, Gm33023, Tcf25, Chordc1, Ldlr, ENSMUSG00000097155, Slc37a4,
Pih1d2, Nkapd1, Zc3h12c, Trip4, Gm28424, Wdr48, Gm2449, Gm37347, Slc39a10, Atg16l1, Gin1, Ppip5k2, Ptgs2os2, Dse, Lilrb4a, Sumo3, Timm13, Pwp1, Tmcc3, Rab21, ENSMUSG00000112301, Bloc1s1, Rnf185, 8430429K09Rik, Dock2,
N4bp3, Slc36a3os, Eif5a, Tbkbp1, Rara, Cd300ld, Vrk1, Tmem179, Fam8a1, Nr1d2, Ankrd33b, ENSMUSG00000115715, Gm10384, Oxr1, Trps1, Slc45a4, Ppp1r16a, Gtse1, Bcdin3d, Nckap1l, Clec16a, St6gal1, Rubcn, Itgb5, ENSMUSG00000097576,
Gm9968, Rmp64, Nlrc4, ENSMUSG00000088804, Cyb5a, Map3k11, Pcnx3, AW112010, Gm38275, Patl1, Dtx4, Sfr1, Dclre1c, Lcn2, Ube2l6, Prr5l, Atp8b4, ENSMUSG00000098024, Sec23b, Ptpn1, Mbnl1, Crtc2, Fcgr1, Cttnbp2nl, ENSMUSG00000105371,
Cdc14a, Gm42514, Gm43724, Dcaf12, Tdrd7, Tm2d1, ENSMUSG00000088548, Cpt2, Tal1, Zc3h12a, Ptp4a2, Clic4, Zfp268, Agtrap, Polr2b, Noa1, Utp3, Pigg, Gm43081, Hvcn1, Braf, 9130019P16Rik, Rad52, ENSMUSG00000097831, Dusp16,
Lilra6, Zfp607a, Fam187b, E2f8, Polg, ENSMUSG00000108599, Il18bp, Pycard, Gm45205, Itgax, Tnni2, Pgls, Dync2h1, Dcun1d5, 4930429F24Rik, Cmtm7, Gripap1, Thoc2, Tcea1, F730311O21Rik, ENSMUSG00000097352, Efna2, Rexo1, Gm47697, Krr1,
Actr2, Aftph, Ublcp1, Maml1, Cdkl3, Slc36a1os, Grap, Specc1, Med11, Myo18a, Ccl5, Mtnap1, Vcf1, ENSMUSG00000085636, Slc38a10, Ubxn2a, Gm8075, Hif1a, Gtpbp4, Mapk1ip1l, ENSMUSG00000114977, Ktn1, Elf1, Obi1, Wdr70,
Dap, ENSMUSG00000080527, Naa60, Gm49604, Ifngr2, C2cd2, Mpc1, 4930452A19Rik, Cfb, Atat1, ENSMUSG00000089849, Ccnd3, Treml4, Yju2, Gm16712, Grpel2, 1500015A07Rik, Ptpn2, Nfatc1, Zfp516, Stip1, Cpeb3, Man1b1, Gm13427, LOC139307843,
Orc4, Mbd5, Wipf1, Trpm7, Mmp9, Arfgap1, 4931440P22Rik, S100a3, Rhoc, 2010016I18Rik, Rnpc3, Vcam1, Ints12, Gstcd, Ripk2, Parail, Dcaf10, Ptpn3, Txn1, Zdhhc21, Rnf220, ENSMUSG00000081647, Rps6ka1, Pnrc2, Tmem243,
Gm26608, Insig1, Tbc1d14, Klf3, Tmem33, Gm40314, Gm34648, Btc, Hsd17b11, AI480526, Kmt5a, Adap1, ENSMUSG00000097321, Atp6v1f, Zc3hav1, Clec5a, Trbv12-1, Capg, Cct7, Pradc1, Fbxo46, Pvr, Il16, Timm44, ENSMUSG00000109291,
Ndufa13, Ier2, Fhod1, Med17, Yipf2, Timm29, Nrg4, Csnk1g1, Mindy2, Bcl2a1d, Gm37560, Gm47095, Jpx, ENSMUSG00000099189, Adhfe1, Smap1, Mir5103, ENSMUSG00000102336, Nab1, Gm29125, Ccdc93, Rassf5, Rnasel, Mir7683, Nvl,
Mtrf1l, Lats1, Gm48845, Mir6905, Arhgap18, Gm48065, Vsir, Cdk17, Socs2, 5730420D15Rik, Gm4065, Lrp1, Ptges3, Ap1b1, Rack1, Gm25296, D930048N14Rik, ENSMUSG00000093006, Mrpl45, Psmd3, ENSMUSG00000085955, Polg2, Grb2, Psma6, Ptgr2,
Lgals8, Inhba, Dlgap5, Parp2, Rpph1, Gm49293, Gm34589, Gm34643, Golph3, 1810049J17Rik, Zfat, Pfdn5, Wdr53, Fbxo45, Hspbap1, Eaf2, Adprh, Donson, Gm10785, Fkbp5, Rab44, Brd4, Enpp4, Ppp2r5d, Pex6,
Rab5a, Atp9b, Gm50315, Batf2, Fam111a, Hps6, Ccdc186, Nr6a1, Ddb2, Accs, Lmo2, Oser1, ENSMUSG00000099632, ENSMUSG00000087684, ENSMUSG00000036381, Pogz, Pip5k1a, Ampd2, Gm38006, Ctbs, ENSMUSG00000085027, Smim8, Gm49891, Mysm1, ENSMUSG00000086251,
Isg15, Cox18, Cxcl1, Gnb2, Tnpo3, Rnf181, Gm43863, Rasgef1a, Smim10l1, Gm44013, Zfp444, Zfp446, Gm44659, Zfp383, Zfp260, Cox7a1, Cd33, Irf3, Gm44668, Capn5, ENSMUSG00000110195, ENSMUSG00000081911, Jak3, ENSMUSG00000003812, Adcy7,
Nod2, ENSMUSG00000054069, Gm45746, Tmem266, Gm47175, Rb1cc1, ENSMUSG00000090031, Fam168b, Il1r1, Il1rl2, Asb1, Slc41a1, ENSMUSG00000102822, Tnfsf4, Suco, Mpzl1, Pogk, Plekhg1, Zup1, Trpm2, Trappc10, Mdm2, ENSMUSG00000086499, Dbnl, Ccm2,
Eml6, Septin8, Zkscan17, 4933439C10Rik, Tnfsf13, Abi3, Gngt2, Cdk12, Eif1, Gosr2, C130046K22Rik, Trim47, Sgsh, Slc26a11, Smc6, Gen1, Snapc1, ENSMUSG00000112545, Actn1, Psen1, H4c3, Dek, Syk, Fancc, Rpl15,
Nkiras1, Sh3bp5, Acin1, 1700123O20Rik, Fbxl3, Vps28, Sh3bp1, Ep300, Brd1, Yaf2, Rapgef3, Gm20695, Liph, Etv5, Pcyt1a, Noxo1, Gfer, Polh, Xpo5, Trem3, ENSMUSG00000117361, Dctn4, Malt1, Poli, Ndufv1,
Slc3a2, Snora57, 1810009A15Rik, Mir5136, Gm49416, Sdhaf2, Cpsf7, Ms4a12, Lipn, Shoc2, Bbip1, Spaca9, Prpf40a, Ifih1, Ssb, Dgkz, Vps16, Pced1a, Siglec1, ENSMUSG00000082044, ENSMUSG00000085129, Rgs19, Lmna, Dnttip2, Pole3,
4933430I17Rik, Eps15, Btbd19, Gpn2, Lypla2, Dffa, Ube2j2, Bri3, Uspl1, Mm2pr, Lncpint, Tpra1, ENSMUSG00000108574, Zfp384, Etv6, Pyroxd1, Myadm, Gm15931, Sympk, Pou2f2, Pld3, 2310022A10Rik, ENSMUSG00000093153, Pnkp, Vps33b,
Efl1, Saxo2, Slco2b1, Itpripl2, Champ1, Zfp868, Niban3, Otud4, Psme3ip1, Rspry1, Slc9a5, Dhodh, Gm38379, Gm47230, Csk, Dpp8, Irak1bp1, Naa80, Gpx1, Gm37401, Dhx30, Amer1, Inpp4a, Casp8, Mir8096,
Gm37800, Sgk1, Atg5, Gm49339, Lilrb4b, Supv3l1, 4930507D05Rik, ENSMUSG00000112662, Ccdc59, Mettl25, ENSMUSG00000112539, Hspa4, Ksr1, Tefm, Gm11594, Nbr1, Cep112, Kcnj2, Sf3b6, Pik3cg, Mideas, ENSMUSG00000113052, Nek9, Tmed8, Zscan12,
Jarid2, Fgd3, Hnrnpk, Gm47602, Cox7c, Dimt1, Hmgcs1, Mrpl52, Dok2, Ptk2, Gm49066, Mfng, ENSMUSG00000103520, Siral2, Gm49173, Marf1, Golgb1, Gm49599, Plcxd2, Ift57, Tfg, H2-D1, Fem1a, Togaram2, Rps14,
Rnmt, Mims1, Ubxn1, Tut1, Slc15a3, ENSMUSG00000118027, Marchf5, ENSMUSG00000117848, Meig1, Set, Arl6ip6, Gpd2, ENSMUSG00000054181, Hnrnpa3, Gm24574, Zswim2, Ap4e1, Ttpal, Gm14321, Rnf13, Ash1l, Dap3, Acp6, Ptpn22, Gnai3,
Tifa, Gm42567, Eif4e, ENSMUSG00000085295, Zbtb5, Srsf4, Fam76a, Ubr4, Fblim1, Agrn, Pf4, Ccng2, ENSMUSG00000089809, Gm14508, ENSMUSG00000097287, Isy1, Ptpn6, Gm17089, Bbc3, Foxa3, Bcl3, Arhgef1, Zfp850, ENSMUSG00000104113, Fuz,
Gm14377, Gm45206, Whamm, Gm44545, Atg16l2, ENSMUSG00000064429, Prr14, Tspan4, Cyp4v3, Upf1, Tecr, Il27ra, Ccdc15, Hspa8, Rdx, ENSMUSG00000111180, Bnip2, Arpp19, Ctsh, Rpl29, Ifrd2, Gm16343, Klhdc8b, Ccdc71, 5730405O15Rik,
Cflar, Arpc2, Dtymk, Clasp1, Insig2, Gm37174, Gm37954, Rab29, Pigm, Tlr5, Polr2e, Atp8b3, Washc3, Zfc3h1, Lemd3, Rab5b, Ikzf1, ENSMUSG00000085652, Pdlim4, Top3a, Wsb1, Slfn5, Slfn10, Med13, Vmp1,
Ptrh2, ENSMUSG00000093013, Map3k14, ENSMUSG00000078635, Strada, 5033421B08Rik, ENSMUSG00000113669, Syne2, Samd15, H4c9, Rmi1, Zfp493, Gm49156, ENSMUSG00000097533, Cog3, ENSMUSG00000115547, Gfus, Gm49510, Plxnb2, Cela1, Zfp263, Gm49960, Mir484, Gm18334, Psmd2,
Polr2h, Zbtb11, ENSMUSG00000102101, Synj2, Gpr31a, Lix1, Zfp213, Ube2i, ENSMUSG00000117007, H2-K2, Csnk2b, Gpank1, Ppp1r18, ENSMUSG00000087443, H2-M3, Man2a1, Washc1, ENSMUSG00000073374, Strn, Fbxo11, Zfp24, Mocos, Hmgxb3, Men1, Prpf19,
Gda, Erlin1, ENSMUSG00000097636, Gm13684, Celf1, Nat10, Cstf3, Vps18, Zscan29, Tubgcp4, Trim69, ENSMUSG00000086637, Ptpra, Prnd, Crnkl1, Cfap61, Scrt2, Hck, Plk4, P2ry12, Dennd2d, ENSMUSG00000088185, Gm43435, Sh3glb1, Manea,
Pnrc1, Rngtt, Gm11934, Ncbp1, Tstd2, Lexis1, Slc31a1, Fkbp15, Jak1, Ak4, Ppie, Utp11, Zmym6, Cd52, Tmco4, Park7, Cdk11b, Gm16023, Abhd1, Wdr1, C030018K13Rik, Arhgap24, Dr1, Ncf1, Gm4876,
ENSMUSG00000085264, Ube2h, 1700095J07Rik, ENSMUSG00000108371, ENSMUSG00000088699, Setd5, Clec4b1, Gapdh, Irag2, Epn1, Snrpa, Actmap, Pih1d1, Aldh16a1, Gm10160, Picalm, 2310010J17Rik, Gm44507, P2ry6, Rpl27a, Nsmce1, Cars1, ENSMUSG00000086828, Cherp, Usp38,
Mir8111, Cacna1a, Gm27168, Chd9, Arhgef12, Gm26306, Ubl7, Arih1, Gm28731, Ibtk, ENSMUSG00000103715, Snx14, Cfp, Tasl, Tbc1d8b, Slco5a1, Mcm3, Tgfbrap1, Eef1b2, Ndufs1, Kansl1l, Cops8, Serpinb12, Zbed6, Zc3h11a,
Zfp281, Platr23, Ifi204, Vnn3, Sec63, Tfam, Arhgap45, Fzr1, Sirt6, Thap2, Smarcc2, Mir8105, Fbxw11, Smcr8, ENSMUSG00000087120, Ntn1, Ndel1, Nek8, Tlcd1, Atad5, Slfn3, Wfdc17, Ppm1d, Spop, Tmc6,
Gm39473, ENSMUSG00000064714, Nqo2, Prpf4b, Zswim6, Gm32307, Dcp1a, Nek4, Spata13, ENSMUSG00000099039, Bnip3l, Ccdc122, Lacc1, Nup155, Csf2rb2, Ccnt1, Soat2, Heg1, Gbe1, Gabpa, Atp5pf, Sod1, Zbtb21, Eci1, Luc7l,
Cuta, Stk38, Ptprs, Mettl4, 2700099C18Rik, Adrb2, Gm9949, Napg, Txnl1, Ms4a6c, Mxi1, Smndc1, ENSMUSG00000117768, Gm13872, Bmf, Bloc1s6, Bloc1s6os, Il1b, Ap5s1, Pcna, ENSMUSG00000087377, Src, Lsm14b, P2ry1, Khdc4,
Dennd4b, Bola1, Phtf1, Phtf1os, Eeig2, Tln1, Creb3, Clta, Tlr4, Smpdl3b, Cep85, C1qc, Fbxo6, Cenpa, Tmem128, Uba6, Rchy1, Hpse, Vps29, Rad9b, Gusb, Gm44284, Snx10, Prr15, Tgoln1,
Crbn, Bhlhe40, 0610040F04Rik, Edem1, Erc1, Phb2, Emg1, ENSMUSG00000101191, Zfp428, Zfp790, Rps11, Trpm4, Emp3, Klf13, Klhl25, Ngrn, Gm44861, Crebzf, Katnip, Gtf3c1, Bcl7c, Ctbp2, Ifitm6, Gm21769, Cfap97,
Zfp781a, Gm45435, Cyld, Sntb2, Mir1957b, Zdhhc7, A130014A01Rik, Rpl13, ENSMUSG00000064450, ENSMUSG00000052143, Parp16, Pdcd7, Ppm1m, Tlr9, Tgfbr2, Gm49427, Ccr3, Otud5, Was, Zfp275, Mir223hg, Il2rg, ENSMUSG00000092463, Paqr8, 6720483E21Rik,
Arid5a, Fzd7, Ugt1a6a, Rgs1, Cacybp, 4933417C20Rik, Pigc, Gm38304, Tfb2m, Cnst, Ppp2r5a, ENSMUSG00000103867, Ginm1, Nhsl1, Jmjd1c, Gm38560, Lyz2, Ddit3, ENSMUSG00000092384, LOC139637967, Havcr2, Mir142b, Mir142, Tmem100, Mbtd1,
Nme1, Nme1-nme2, Csf3, Msl1, Stat5b, ENSMUSG00000106014, Psmd12, ENSMUSG00000045065, Baz1a, Zbtb1, Tedc1, Wdr37, BC005537, Tpmt, Kdm1b, Zfp458, Gm31219, Mef2c, Tmem161b, A230107N01Rik, Serinc5, Gfm2, Nsa2, Gm5086, Cwc27,
Srek1ip1, Rnf180, Pelo, Gm10734, Wdfy4, Hnrnpc, Supt16, Ipo5, ENSMUSG00000115161, Zfp623, Pced1b, Prkag1, Arl13b, ENSMUSG00000116582, Smim11, Chaf1b, 3300005D01Rik, Sft2d1, 4930506C21Rik, Gm49987, H2-K1, H2-Q7, Tomm6, Tomm6os, Tnfsf14,
ENSMUSG00000063087, Rock1, Trappc8, Fam53c, Etf1, 4930503L19Rik, Stard6, Gm31166, Noc3l, Tm9sf3, Urm1, Cntrl, Gm25081, Dnajc24, ENSMUSG00000074981, Thbd, Gm14302, Gm20458, Elmo2, ENSMUSG00000084033, Zbtb10, Fabp4, 4930577N17Rik, ENSMUSG00000102564, Wdr77,
Gm42890, Atp5pb, Slc35a1, Ubap1, 1700055D18Rik, Polr1e, Stra6l, Pde4b, Mier1, ENSMUSG00000089588, Med18, Tmem222, Slc9a1, Mir5122, Hnrnpr, Mul1, Prdm2, Ost4, ENSMUSG00000106950, Gm43852, Gm43323, Gm2673, Kctd10, Ube3b, Psmd9,
Asl, Ccl24, Pilra, Rpl21, Ubl3, Brca2, Wasl, Luc7l2, Ezh2, Herc6, Chmp3, ENSMUSG00000107406, Rad18, Zfp524, Gm44973, C5ar1, Zfp780b, Catsperg1, Tyrobp, Klk1b11, Gm45135, Ldha, E030018B13Rik, Lrrk1, Acer3,
Ppfibp2, Arl6ip1, Vps35l, ENSMUSG00000108979, Polr3e, Mir762, Ptdss2, Gatd1, Eri1, Ciao2b, Cog8, Nip7, Osgin1, Ccsap, Gm45805, Panx1, Ciao2a, Usp3, Polr2m, Tpbg, Rassf1, Enox2, Tsc22d3, Zfp451, Dnajb2,
Slc16a14, Pde6d, Relch, Pign, Gm37368, Smg7, Gm9530, Klhl20, Mpz, Sdhc, Ncstn, Copa, Ifi207, Itpkb, ENSMUSG00000055676, Cnksr3, Txlnb, Rps12, Gm23130, Rnf146, Dnajc12, 2310011J03Rik, Gm4799, Frs2, Mars1,
Baz2a, Slc22a4, Pemt, Ctdnep1, Elp5, ENSMUSG00000105100, Lgals9, Gm11537, Gm22059, Nkiras2, Dhx8, Cdc27, Myl4, Rab10os, Gm48374, Lyst, Pak1ip1, A730081D07Rik, Gm34084, Nup153, Ippk, Tut7, ENSMUSG00000114354, Mctp1, Ankra2,
Rad17, ENSMUSG00000052293, ENSMUSG00000078941, Il6st, Dph3, Oxnad1, Gm49038, Irf9, Mdp1, ENSMUSG00000102151, Gm26225, Vwa8, Nipbl, Ndufb9, Tatdn1, Snn, Rtp4, Senp5, Dynlt2b, Samsn1, Mrpl39, Morc3, Gm6553, Psmb1, Tbp,
Kctd5, H2-T10, ENSMUSG00000092277, Tgif1, Zeb1, ENSMUSG00000103138, Srp19, Egr1, Tesmin, Ms4a6d, C730002L08Rik, Kif20b, BC037704, Fhip2a, B230217O12Rik, Usp6nl, ENSMUSG00000118578, Arhgap21, Gm13375, Abi1, Fut7, Surf6, Coq4, Trub2, Mapkap1,
Spi1, Zfp106, Snap23, Wdr76, Xrn2, Acad9, Naa15, Smc4, Pdcd10, Fbxw7, Ints3, S100a4, Nudt17, Gm43233, Tet2, Casp8ap2, Gm12609, Caap1, Magoh, Gpbp1l1, Pabpc4, Xkr8, Zfp593, Eif2b4, Snx17,
Aasdh, Ankrd17, ENSMUSG00000060183, Taok3, Wsb2, 4932422M17Rik, Ddx55, Gtf2h3, Eif2b1, Mir7228, Ift22, Srrt, Psmg3, Gm26938, Cyth3, Hsph1, Samd9l, Phf14, D830026I12Rik, Gcc1, Ssbp1, Nt5c3, Gm42889, Foxp1, Gt(ROSA)26Sor,
Zfp59, Sipa1l3, Gm45096, Atf5, Nup62, Gm2788, E230029C05Rik, Ints4, Zfp764, Sirt3, Psmd13, ENSMUSG00000110015, Ssbp4, Zfp709, Mon1b, Ankrd11, Mtmr2, Slc36a4, Psma4, AY074887, ENSMUSG00000111147, Ints14, Cgas, Atp1b3, Dnajc13,
Rpsa, Sash3, Vma21, Tceanc, Unc50, Coa5, Mgat4a, Aox1, Rpl37a, Ugt1a7c, Rnu4atac, ENSMUSG00000107722, Rgs18, Gm10522, Fcgr2b, ENSMUSG00000094668, Angel2, Ppil4, Tbpl1, LOC139637970, ENSMUSG00000111981, Rps26, ENSMUSG00000092626, Or2v1, Ltc4s,
Cdc42se2, Galnt10, Cops3, Gm11627, Kpna2, Arhgdia, ENSMUSG00000102881, Klhl28, Togaram1, Atp6v1d, Eif2s1, Dlst, Atg2b, Gskip, Gm22013, Ripor2, ENSMUSG00000113170, Naa35, Cast, Ell2, ENSMUSG00000114554, Eaf1, Mettl6, Naa30, Adra1a,
Angpt1, Sla, Parvg, ENSMUSG00000091050, Galnt6, Rnf168, Hcls1, Tomm70a, Prss22, Cmtr1, Tnf, Mrpl14, Tmem63b, Abcc10, Fer, ENSMUSG00000097282, Hnrnpll, Slc12a2, Mex3c, Slc14a1, Gm50419, Pacs1, Sipa1, Smarca2, Sgms1,
Ubtd1, Lrrc8a, ENSMUSG00000100747, Niban2, Gm13523, Dhrs9, Madd, Mfap1b, Mfap1a, Usp8, Zc3h6, Rbck1, Plagl2, Blcap, Ift52, Trp53rka, Helz2, Serpini1, Mrpl24, 1700113A16Rik, Polr3gl, Gdap2, Wdr3, Cd53, Mettl14,
Lyn, Inip, Gm12951, ENSMUSG00000077323, Gm28872, Phactr4, Gm12982, ENSMUSG00000085002, Kcnab2, Gnb1, Depdc5, Uvssa, Gm43628, Gm43545, Gm15747, Gpr146, Kdm7a, Gm49041, Zfp212, Skap2, Gm44077, ENSMUSG00000108060, ENSMUSG00000108264, Raf1, ENSMUSG00000107994,
Clec7a, Etfrf1, Dnai7, Tmem150b, Zfp94, Smg9, Gm12758, ENSMUSG00000086526, Cd37, Rpl18, Rlbp1, Fes, Tm6sf1, Rps3, Snord15a, ENSMUSG00000052749, Ppp4c, Stx4a, Lsp1, Nap1l4, Tpcn2, Ing1, Mcf2l, Gm19170, Gatad2a,
ENSMUSG00000110611, Dhx38, Txnl4b, Hsbp1, Klhdc4, ENSMUSG00000077421, Zfp426, AB124611, Rpusd4, Sir2l1, Gramd1b, Gm16096, Hmg20a, Edc3, Nck1, Cep63, Anapc13, 2010315B03Rik, Atp7a, Acot9, Map4k4, AI597479, Rpe, Zfand2b, Stk11ip,
A630001G21Rik, Usp40, St8sia4, Gm28556, Niban1, C230024C17Rik, Cop1, Alyref2, Gm37033, Taf1a, Snx3, ENSMUSG00000054027, Gm24000, Ugp2, Gm12043, Lcp2, Pik3r5, Shbg, Mir22hg, Slfn2, Pex12, Dhrs11, 4930502E09Rik, Utp18, Pip4k2b,
Mir8102, Fbxl20, Cntnap1, Ccr10, Rgs9, Usp36, Dus1l, Eapp, Mettl28, Srp54a, Slc38a6, Kcnk10, ENSMUSG00000088789, ENSMUSG00000113722, Gm11292, Gm48703, Gcnt2, ENSMUSG00000100071, Gm16578, Faf2, Zfp87, Gm26965, ENSMUSG00000114125, 4833420G17Rik, Ecd,
Fam149b, Mrps16, Ankrd28, Wdhd1, Socs4, Gm49150, Arl11, Ints6, Mir6541, Trim35, 1700001G11Rik, Wbp4, Derl1, Tyw2, ENSMUSG00000093387, Trappc9, Rps19bp1, Rbx1, Gm49539, Pfkm, Trap1, Klhl24, Magef1, Nrros, Rabl3,
Gtf2e1, Popdc2, Dcbld2, ENSMUSG00000086827, Pros1, Ltn1, Synj1, Agpat4, Agpat1, Or14q1-ps1, Cd70, Gm29199, ENSMUSG00000091842, ENSMUSG00000118117, Ska1, Hdhd2, Ctdp1, Fbxo15, Timm21, Prdx5, Gm50139, Eml3, Rom1, Osbp, Gm47242,
Mms19, Slc68a1, Nt5c2, ENSMUSG00000087485, Ciz1, Dnajc10, Nusap1, Oip5, Ubr1, Ctdspl2, Mageb3, Tmem87b, Dido1, Snx16, Rbis, Abhd18, Elf2, Golim4, Gm37256, ENSMUSG00000074513, Mab21l3, Nras, Gm15471, Rsbn1, Gar1,
Bank1, Ppp3ca, Srsf11, Zcchc7, Tmem245, Cdc26, Dnai4, Trappc3, Trnau1ap, Exosc10, Noc2l, Snhg26, Prkag2, Zfp512, Klhl5, Nup54, Mrpl1, Nudt9, Ep400, Gm15559, Gm42907, Sbno1, ENSMUSG00000099144, Pilrb1, Pilrb2,
Malsu1, Tax1bp1, Gm43966, Dguok, Tprkb, Nat8f1, C87436, ENSMUSG00000101655, Shq1, Ndufa9, Amn1, Zfp787, Zbtb45, Atp1a3, B9d2, Blvrb, Zfp568, Shank1, Nr1h2, Gm45014, Ctsc, Eed, Mrpl48, ENSMUSG00000109171, Eif3f,
Tmem41b, Chid1, Lig4, Naxd, Gm10060, 2610005L07Rik, Plat, Ppp2cb, Tlr3, Gm45542, Mrpl34, Matcap1, Nfatc3, Zc3h18, Coa6, Zfp560, ENSMUSG00000110910, Pin1, Cdkn2d, Zfp653, Gm16845, Gm49318, Herpud2, Gm29642, Msantd2,
Zpr1, Gm47047, Gm37563, ENSMUSG00000102324, Gm4644, Bcl2a1c, Cnot10, Lztfl1, Med14, Gm14634, Xiap, Sms, Sf3b1, Hspe1, Stradb, Trak2, Pnkd, Eif4e2, Hjurp, Elk4, Snrpe, Csrp1, Ptprc, Ncf2, Gm29291,
Nuf2, Slamf9, Ifi211, Gm37267, Traf3ip3, Cdk19, Septin10, Sowahc, ENSMUSG00000112619, Slx9, Apba3, Gm17745, Lta4h, Gm34921, Arhgap9, Nf2, B3gnt2, Ttc1, Mgat4b, 9530068E07Rik, Scimp, Crlf3, Ccl6, Ddx52, Vps25,
Psme3, Dusp3, Cfap97d1, Gm11706, Cd300lb, Sphk1, Cbx4, Tbcd, Metrnl, Ldah, Ddx1, Gm527, Tshr, Cep128, Gm48248, Zfp386, Gm18955, ENSMUSG00000114800, Riok1, Cage1, Dok3, Zfp457, Med10, Pde4d, Dennd6a,
Pip4p1, ENSMUSG00000097997, ENSMUSG00000098626, Ccar2, Gm49200, Gtf2f2, Gm9920, Atad2, Cyrib, Exosc4, Xrcc6, Desi1, Ccdc134, Mir6392, Zfp740, D930007P13Rik, Rfc4, ENSMUSG00000116733, Opa1, Gm26569, Gsk3b, B4galt4, B230307C23Rik, ENSMUSG00000097874, Tmem242,
Wtap, Or5v1, Birc6, Riok3, Epb41l4aos, Gm23639, Trim36, ENSMUSG00000103616, Tubb6, Sf3b2, Gm50203, Sart1, ENSMUSG00000117959, D030056L22Rik, Ptar1, Rcl1, Fbxw4, Psd4, Zer1, Stxbp1, Psmd14, Nostrin, Sp3, 4930440I19Rik, Nup35,
Ssrp1, P2rx3, Slc35c1, ENSMUSG00000085261, Traf6, Gm5535, H13, Eif2s2, Ralgapb, Sulf2, Rnf114, ENSMUSG00000085949, Rbm38, Ppdpf, Gm38335, Prcc, Shc1, Trim45, St7l, Capza1, Snora24, ENSMUSG00000104960, Sdcbp, Rmdn1, Mdn1,
Bag1, Chmp5, Hmgcl, Gale, Dhrs3, Plch2, Phtf2, Tmem60, A630072M18Rik, ENSMUSG00000101678, Gtf3c2, Gm43809, Kdr, Sdad1, Sec31a, Aff1, Lrrc8c, Btbd8, Tmed5, Coro1c, Rplp0, Lamtor4, Slc7a1, Snd1, Hpgds,
Mad2l1, 1600020E01Rik, Xpc, Lsm3, Mrps25, Eogt, Irak2, Kdm5a, 2310001H17Rik, Gpr19, 2810454H06Rik, Tarm1, Gm45841, Gm36371, Ppp1r13l, Zfp974, ENSMUSG00000086184, Rccd1, Hikeshi, Pcf11, Pold3, Arap1, Arfip2, ENSMUSG00000089847, Gm45799,
Zfp668, Tssc4, B430010I23Rik, Pcm1, ENSMUSG00000109797, Katnb1, Cbfb, Tmem208, Fbxl9, Tbrg1, Fdxacb1, Cfap68, Gtf2a2, Slc17a5, Aste1, Nek11, Inka1, Dnase1l1, P2ry10b, Zmat1, Gm15261, Atp6v1h, Rpl31, Hspd1, Nop58,
Ccnyl1, 2810408I11Rik, Idh1, Agap1, Steap3, Rab7b, Arl8a, Gm15479, Prdx6, Fcgr4, Med23, Prdm1, Snrpd3, Gucd1, Nuak1, Gm47962, Mir7688, Gm48768, Csrp2, Llph, B4galnt1, Dctn2, Mbd6, ENSMUSG00000092593, Plek,
Mfap3, Fam114a2, 4930412M03Rik, Vps53, Tmigd1, ENSMUSG00000070354, Evi2a, Ggnbp2, Nfe2l1, Gm12359, Casc3, Kcnh4, Brca1, 4930417O22Rik, Hexim1, Gm26520, Wdcp, Nol10, ENSMUSG00000114024, Cpsf3, ENSMUSG00000062352, Adam17, Gm49586, Zbtb25, Batf,
Ubr7, Gon7, Gm28051, Zbtb42, Gdi2, Gng4, ENSMUSG00000113440, ENSMUSG00000100932, Txndc5, ENSMUSG00000114638, Nedd9, Ranbp9, Rgs14, Zfp738, Exoc3, Zfp72, Rps23, Cd180, Arl15, Gng2, Arhgef3, Sfmbt1, Timm23, Parg, Arhgap22,
Gm49302, Lrp10, Ap1g2, Cryl1, Xpo4, Gm4606, Gpalpp1, Nufip1, Pibf1, Dis3, Tm9sf2, ENSMUSG00000085615, Trio, Rnf19a, Ubr5, Ly6e, Txn2, Apobec3, Srebf2, Pnpla3, Zcrb1, Pphln1, Pcbp2, A930007A09Rik, Parl,
2510009E07Rik, Tra2b, Filip1l, Mir99ahg, Dop1b, Wdr27, 1600012H06Rik, Riok2, Gm53028, Zfp52, 9330136K24Rik, Uqcc4, ENSMUSG00000117786, Cyp4f13, Brd2, Atp6v1g2, Nfkbil1, Gnl1, Prr3, Trem1, Lbh, Cebpz, Ndufaf7, Sos1, Eml4,
Zfp36l2, Pik3c3, Gypc, Mir6361, Stard4, Gm10548, Kdm3b, Isoc1, Camk2a, Ints5, Vps37c, Anxa1, Cstf2t, Gm50239, Chuk, Prdx3, Gm25541, Gm13421, Med27, Stam2, Cd82, Iftap, Serf2, Spg11, Galk2
